GO term: glucagon-like peptide 1 receptor activity
Species: Rattus norvegicus
Database: Gene Ontology annotations
Description: Combining with glucagon-like peptide 1 and transmitting the signal across the membrane by activating an associated G-protein.
Identifier: GO:0044508
Parent terms: is a G protein-coupled peptide receptor activity
Aspect: molecular function
Evidence codes: IBA biological aspect of ancestor; IDA direct assay; IEA electronic annotation; ISO sequence orthology; ISS sequence or structural similarity

Genes annotated directly (1):
- Glp1r (glucagon-like peptide 1 receptor): enables, IDA PMID:7527026; ISS; IBA; IEA; 1 more
